# butanediol catabolic process

Organism: Saccharomyces cerevisiae S288C
Source: Gene Ontology annotations
Aspect: biological process
Evidence codes: RCA reviewed computational analysis

The chemical reactions and pathways resulting in the breakdown of butanediol; the biologically relevant isomer is 2,3-butanediol, CH3CH(OH)CH(OH)CH3.

Genes annotated directly (1):
- BDH1 ((R,R)-butanediol dehydrogenase): involved in, RCA

Identifier: GO:0034078
Synonyms: butanediol breakdown; butanediol catabolism; butanediol degradation; butylene glycol catabolic process; butylene glycol catabolism
Parent terms: is a butanediol metabolic process; is a glycol catabolic process
